Ribosomal protein S6 kinase family (RPS6K)
Homo sapiens, HGNC gene groups

Identifier: HGNC group 3524
Parent terms: subgroup of AGC family kinases

Members (11):
- RPS6KA1 (ribosomal protein S6 kinase A1)
- RPS6KA2 (ribosomal protein S6 kinase A2)
- RPS6KA3 (ribosomal protein S6 kinase A3)
- RPS6KA4 (ribosomal protein S6 kinase A4)
- RPS6KA5 (ribosomal protein S6 kinase A5)
- RPS6KA6 (ribosomal protein S6 kinase A6)
- RPS6KB1 (ribosomal protein S6 kinase B1)
- RPS6KB2 (ribosomal protein S6 kinase B2)
- RPS6KC1 (ribosomal protein S6 kinase C1)
- RPS6KL1 (ribosomal protein S6 kinase like 1)
- RSKR (ribosomal protein S6 kinase related)
